dynein-driven meiotic oscillatory nuclear movement
Nakaseomyces glabratus CBS 138, Gene Ontology annotations

Oscillatory movement of the nucleus involved in meiosis I. This oscillatory movement is led by an astral microtubule array emanating from the spindle pole body, and driven by the microtubule motor cytoplasmic dynein.

Identifier: GO:0030989
Synonyms: HNM; horsetail movement; horsetail nuclear movement
Parent terms: is a nuclear migration along microtubule; is a meiotic cell cycle process; part of meiosis I
Aspect: biological process
Evidence codes: IEA electronic annotation

Genes annotated directly (1):
- CAGL0H09438g: acts upstream of or within, IEA
